Organism: Homo sapiens
Source: Harmonizome dataset PANTHER Pathways
Set type: pathway
Association: protein-pathway associations from curated pathways
Measurement: association by literature curation

Genes (116):
- SRF (serum response factor)
- CHUK (component of inhibitor of nuclear factor kappa B kinase complex)
- STAT5B (signal transducer and activator of transcription 5B)
- ARHGAP12 (Rho GTPase activating protein 12)
- VAV1 (vav guanine nucleotide exchange factor 1)
- PIK3R1 (phosphoinositide-3-kinase regulatory subunit 1)
- SRGAP1 (SLIT-ROBO Rho GTPase activating protein 1)
- PDPK1 (3-phosphoinositide dependent protein kinase 1)
- RASA4 (RAS p21 protein activator 4)
- ARHGAP8 (Rho GTPase activating protein 8)
- ETV3 (ETS variant transcription factor 3)
- IKBKB (inhibitor of nuclear factor kappa B kinase subunit beta)
- RPS6KC1 (ribosomal protein S6 kinase C1)
- MYC (MYC proto-oncogene, bHLH transcription factor)
- RPS6KA4 (ribosomal protein S6 kinase A4)
- PIK3R2 (phosphoinositide-3-kinase regulatory subunit 2)
- FOS (Fos proto-oncogene, AP-1 transcription factor subunit)
- RASA1 (RAS p21 protein activator 1)
- STAT4 (signal transducer and activator of transcription 4)
- SRGAP3 (SLIT-ROBO Rho GTPase activating protein 3)
- RPS6KB2 (ribosomal protein S6 kinase B2)
- STAT1 (signal transducer and activator of transcription 1)
- STAT5A (signal transducer and activator of transcription 5A)
- ITPR3 (inositol 1,4,5-trisphosphate receptor type 3)
- PLCG2 (phospholipase C gamma 2)
- ITPR2 (inositol 1,4,5-trisphosphate receptor type 2)
- STAT6 (signal transducer and activator of transcription 6)
- ARHGAP42 (Rho GTPase activating protein 42)
- PLCG1 (phospholipase C gamma 1)
- NRAS (NRAS proto-oncogene, GTPase)
- RPS6KA6 (ribosomal protein S6 kinase A6)
- PIK3CD (phosphatidylinositol-4,5-bisphosphate 3-kinase catalytic subunit delta)
- VAV2 (vav guanine nucleotide exchange factor 2)
- PKN2 (protein kinase N2)
- FEV (FEV transcription factor, ETS family member)
- GRB2 (growth factor receptor bound protein 2)
- MYCBP (MYC binding protein)
- GSK3A (glycogen synthase kinase 3 alpha)
- ELK4 (ETS transcription factor ELK4)
- JUN (Jun proto-oncogene, AP-1 transcription factor subunit)
- MAPK7 (mitogen-activated protein kinase 7)
- SOS1 (SOS Ras/Rac guanine nucleotide exchange factor 1)
- ELF2 (E74 like ETS transcription factor 2)
- MAPK6 (mitogen-activated protein kinase 6)
- JAK1 (Janus kinase 1)
- PIK3CB (phosphatidylinositol-4,5-bisphosphate 3-kinase catalytic subunit beta)
- ELF5 (E74 like ETS transcription factor 5)
- JAK2 (Janus kinase 2)
- JAK3 (Janus kinase 3)
- SPDEF (SAM pointed domain containing ETS transcription factor)
- BAD (BCL2 associated agonist of cell death)
- RERG (RAS like estrogen regulated growth inhibitor)
- STAT2 (signal transducer and activator of transcription 2)
- ARHGAP9 (Rho GTPase activating protein 9)
- BRAF (B-Raf proto-oncogene, serine/threonine kinase)
- ELK1 (ETS transcription factor ELK1)
- OPHN1 (oligophrenin 1)
- VAV3 (vav guanine nucleotide exchange factor 3)
- RAF1 (Raf-1 proto-oncogene, serine/threonine kinase)
- NCK1 (NCK adaptor protein 1)
- RPS6KA1 (ribosomal protein S6 kinase A1)
- SHC3 (SHC adaptor protein 3)
- PIK3R5 (phosphoinositide-3-kinase regulatory subunit 5)
- PRKCA (protein kinase C alpha)
- ERG (ETS transcription factor ERG)
- MAPK3 (mitogen-activated protein kinase 3)
- RPS6KB1 (ribosomal protein S6 kinase B1)
- ARAF (A-Raf proto-oncogene, serine/threonine kinase)
- ARHGAP1 (Rho GTPase activating protein 1)
- ARHGAP5 (Rho GTPase activating protein 5)
- ARHGAP6 (Rho GTPase activating protein 6)
- MAPKAPK2 (MAPK activated protein kinase 2)
- SOS2 (SOS Ras/Rho guanine nucleotide exchange factor 2)
- FLI1 (Fli-1 proto-oncogene, ETS transcription factor)
- MAPK1 (mitogen-activated protein kinase 1)
- STAT3 (signal transducer and activator of transcription 3)
- PIK3CA (phosphatidylinositol-4,5-bisphosphate 3-kinase catalytic subunit alpha)
- ARHGAP26 (Rho GTPase activating protein 26)
- GRAP (GRB2 related adaptor protein)
- ARHGAP10 (Rho GTPase activating protein 10)
- ARHGAP4 (Rho GTPase activating protein 4)
- PDGFA (platelet derived growth factor subunit A)
- PIK3R3 (phosphoinositide-3-kinase regulatory subunit 3)
- MAP2K1 (mitogen-activated protein kinase kinase 1)
- NCK2 (NCK adaptor protein 2)
- PDGFB (platelet derived growth factor subunit B)
- ITPR1 (inositol 1,4,5-trisphosphate receptor type 1)
- GABPA (GA binding protein transcription factor subunit alpha)
- ELF3 (E74 like ETS transcription factor 3)
- SHC2 (SHC adaptor protein 2)
- MKNK1 (MAPK interacting serine/threonine kinase 1)
- ELF1 (E74 like ETS transcription factor 1)
- HRAS (HRas proto-oncogene, GTPase)
- SHC1 (SHC adaptor protein 1)
- GRAP2 (GRB2 related adaptor protein 2)
- ETS1 (ETS proto-oncogene 1, transcription factor)
- GSK3B (glycogen synthase kinase 3 beta)
- PDGFRB (platelet derived growth factor receptor beta)
- PIK3CG (phosphatidylinositol-4,5-bisphosphate 3-kinase catalytic subunit gamma)
- RPS6KA3 (ribosomal protein S6 kinase A3)
- RASA2 (RAS p21 protein activator 2)
- PDGFRA (platelet derived growth factor receptor alpha)
- MAPK8 (mitogen-activated protein kinase 8)
- MKNK2 (MAPK interacting serine/threonine kinase 2)
- MAP2K2 (mitogen-activated protein kinase kinase 2)
- RPS6KA5 (ribosomal protein S6 kinase A5)
- EHF (ETS homologous factor)
- ERF (ETS2 repressor factor)
- RAB11B (RAB11B, member RAS oncogene family)
- PIK3C3 (phosphatidylinositol 3-kinase catalytic subunit type 3)
- RPS6KA2 (ribosomal protein S6 kinase A2)
- RASA4B (RAS p21 protein activator 4B)
- AKT2 (AKT serine/threonine kinase 2)
- ELF4 (E74 like ETS transcription factor 4)
- MAPK15 (mitogen-activated protein kinase 15)
- ARHGAP15 (Rho GTPase activating protein 15)

Gene set: PDGF signaling pathway
PDGF signaling pathway plays an important role in the regulation of cell growth and survival. (Pathway Ontology, PW_0000297)
Link: http://www.pantherdb.org/pathway/pathDetail.do?clsAccession=P00047
